ZNF639 (zinc finger protein 639)
Homo sapiens, ChEA3 tissue library, adipose

Content: genes co-expressed with the factor in samples of this tissue

Co-expressed genes (300):
MTPAP, TYW5, C17orf75, LIN54, TMEM41B, C9orf85, STAM2, CCNT1, DNAJC10, ZNF558, HDIP1, SEH1L, PHAX, CEP76, BRAP, PNPT1, SMU1, EIF4E, DENND2C, DDX18, PPIP5K2, KIF3A, ZZZ3, THAP6, IFT81,
TAF2, SRFBP1, ZNF440, ZGRF1, SPAST, CYP20A1, COG6, CDC27, SCAI, NKAPD1, TMEM106B, MAP3K13, GTPBP10, CCT6B, PRXL2C, ITCH, ZNF585B, ZNF134, RRP15, LARP1B, PUS10, ZC3H14, ZNF136, ZNF195, ZNF225,
ZNF486, TRMT5, MTBP, ZNF542P, ZNF677, USP33, NGLY1, ZBTB24, DBR1, BTBD7, THUMPD1, TOGARAM1, APPBP2, UTP23, ZKSCAN5, RNF115, UBXN2A, DIS3, THAP5, ZXDB, CLPX, QTRT2, ZNF791, ZNF606, SLC30A4,
TMEM116, SLK, AVL9, MPHOSPH9, GMEB1, ZNF681, YES1, ZNF684, ZNF623, TEX10, FRS2, ANKIB1, KIAA0586, CCDC59, PHF20L1, ZMYM5, RPS6KB1, FUT8, SMAD5, LRRC57, ZNF431, CEP135, ECD, NPAT, MYNN,
MED21, TBC1D32, SLC30A9, ZNF674, LYRM7, VEZT, ZNF175, ZNF660, GNL2, ZNF280C, UBE4A, ZNF665, ZNF714, VIRMA, YIPF6, NUP42, ZDBF2, ZC3H12C, SEC24B, EXOSC2, DZIP3, SLC60A2, CEP78, ZNF669, ARHGAP12,
ODF2L, FIRRM, ZBTB8A, CCDC6, SNIP1, ZC3H8, ZNF470, INIP, TGS1, PIBF1, GALNT4, USO1, FBXO45, ZNF724, SPEF2, TADA2A, ZNF738, ZNF184, TCEANC2, ZNF620, PACRGL, GULP1, RAD18, PRKD3, ATP6V0A2,
PTPN2, GNAI3, CEP83, YAF2, PSTK, ZKSCAN3, ZNF616, TRIM23, SFT2D2, TMEM67, ZNF713, QRSL1, RAB22A, IMPG2, ZNF614, PTCD2, SLC30A6, HYKK, USP45, FAM117B, CAMSAP2, SENP6, USP38, ZNF549, ZNF555,
BCLAF1, FBXO34, ZNF644, FERRY3, MTREX, HBS1L, ZNF595, TM2D3, CCDC90B, POLK, ZNF451, FAM227A, CDC73, FNDC3A, ZNF347, PAPOLG, XPNPEP3, CNOT2, PPHLN1, ZBTB41, CCSER2, CAND1, WDR17, ZC3H15, SS18,
RBM7, ZFR, ZNHIT6, TRPM7, ATF2, WDR44, TENT4B, DNAL1, UGGT2, ZNF790, APPL1, SDCCAG8, CHEK2, TMEM170A, ATMIN, PPM1D, CCDC150, RB1CC1, DPY19L3, TRDMT1, PIK3C2A, SLC26A2, ZBTB6, BMPR1A, GOSR1,
ZNF148, BDP1, IRAK1BP1, EYA3, ZBTB11, INTS2, SAMD8, ZNF439, ZNF487, XIAP, AK9, MIB1, PDS5A, RIMOC1, STK3, SCLT1, SOCS4, SMARCAD1, CLASP2, RP11-722G7.1, NCOA7, RNF170, CCDC91, TBC1D23, TRMT11,
KLHL28, LRRC58, NSRP1, TTLL7, GMPS, RMP64, ZNF283, CHM, MAPK8, SBNO1, DNAJC24, CFAP418, DOCK7, ZFP14, TTC21B, ZNF292, GABRB3, RAB33B, RSL1D1, SENP1, ZNF737, ZNF41, ZDHHC21, FBXL20, RNMT,
ZRANB3, ZNF321P, MEIOC, MLH3, SCRN3, LRTOMT, HCFC2, PAK1, MTAP, FBXO22, DYNC1LI1, FYTTD1, ACAP2, RP5-1000K24.2, TPR, ASB7, PLEKHA8, PSMD12, ZNF800, SAR1B, MTDH, KCTD18, TOR1AIP2, AC016712.1, ELF2
